# P-body

Organism: Homo sapiens
Source: Harmonizome dataset CM4AI U2OS Cell Map Protein Localization Assemblies
Set type: biological term
Association: protein-biological term associations from integrated AP-MS interactions and IF imaging
Measurement: association by data aggregation

Genes (20):
AGO3, BLOC1S5, BRAF, DCP1A, DCP1B, DDX6, EDC3, EDC4, EIF4E, EIF4ENIF1, EXOSC4, KCTD8, LSM14A, MEMO1, PATL1, PHKG2, PHLDB1, PLEK2, RCOR2, SMG5
